PMC8302638-41467 2021 24677 MOESM4 ESM.xlsx-S3 LMS SV-Unnamed 3 TP63
Homo sapiens, Enrichr library Rummagene transcription factors

Study: PMC8302638
Set type: gene sets mined from supplementary tables of open-access papers
Resource: https://rummagene.com/

Genes (41):
- DMD (dystrophin)
- PDE4D (phosphodiesterase 4D)
- IL1RAPL1 (interleukin 1 receptor accessory protein like 1)
- PTGDR (prostaglandin D2 receptor)
- COL4A5 (collagen type IV alpha 5 chain)
- PRKG1 (protein kinase cGMP-dependent 1)
- DSCAML1 (DS cell adhesion molecule like 1)
- BNC2 (basonuclin zinc finger protein 2)
- ATXN1 (ataxin 1)
- CDH23 (cadherin related 23)
- THSD7B (thrombospondin type 1 domain containing 7B)
- RBMS3 (RNA binding motif single stranded interacting protein 3)
- PTPRT (protein tyrosine phosphatase receptor type T)
- PARD3B (par-3 family cell polarity regulator beta)
- ADGRL3 (adhesion G protein-coupled receptor L3)
- CACNA1C (calcium voltage-gated channel subunit alpha1 C)
- ATRX (ATRX chromatin remodeler)
- ARID5B (AT-rich interaction domain 5B)
- PALLD (palladin, cytoskeletal associated protein)
- TMEM132C (transmembrane protein 132C)
- DLG2 (discs large MAGUK scaffold protein 2)
- NTN1 (netrin 1)
- DPP10 (dipeptidyl peptidase like 10)
- COL4A2 (collagen type IV alpha 2 chain)
- CSMD1 (CUB and Sushi multiple domains 1)
- RB1 (RB transcriptional corepressor 1)
- WRAP53 (WD repeat containing antisense to TP53)
- GPR158 (G protein-coupled receptor 158)
- PTCHD1 (patched domain containing 1)
- ANK3 (ankyrin 3)
- SGCD (sarcoglycan delta)
- PSPC1 (paraspeckle component 1)
- GABRB1 (gamma-aminobutyric acid type A receptor subunit beta1)
- PRKN (parkin RBR E3 ubiquitin protein ligase)
- IMMP2L (inner mitochondrial membrane peptidase subunit 2)
- DCC (DCC netrin 1 receptor)
- CNBD1 (cyclic nucleotide binding domain containing 1)
- AGAP1 (ArfGAP with GTPase domain, ankyrin repeat and PH domain 1)
- LSAMP (limbic system associated membrane protein)
- INPP4B (inositol polyphosphate-4-phosphatase type II B)
- MACROD2 (mono-ADP ribosylhydrolase 2)
